GO0030193 regulation of blood coagulation
Mus musculus, miEAA, miRWalk GO mature

microRNAs (10):
mmu-miR-103-3p, mmu-miR-107-3p, mmu-miR-124-3p, mmu-miR-17-5p, mmu-miR-19b-3p, mmu-miR-223-3p, mmu-miR-297a-5p, mmu-miR-301b-3p, mmu-miR-340-5p, mmu-miR-362-5p
